Organism: Homo sapiens
Source: miEAA, NPInter mature

microRNAs (12):
- hsa-miR-15a-3p
- hsa-miR-15b-3p
- hsa-miR-16-1-3p
- hsa-miR-185-3p
- hsa-miR-195-3p
- hsa-miR-412-3p
- hsa-miR-424-3p
- hsa-miR-4306
- hsa-miR-4644
- hsa-miR-497-3p
- hsa-miR-503-5p
- hsa-miR-6838-5p

microRNA set: NLRP1
